Disease: intellectual developmental disorder, autosomal recessive 7
Species: Homo sapiens
Database: GenCC gene-disease validity submissions
Identifier: MONDO:0012615

Genes (1):
- TUSC3 (tumor suppressor candidate 3): strong (autosomal recessive, Labcorp Genetics (formerly Invitae)) PMID:18452889 PMID:18455129; definitive (autosomal recessive, G2P) PMID:18455129 PMID:21739581; strong (autosomal recessive, PanelApp Australia) PMID:18452889 PMID:18455129
